Basal layer cell, Skin
Mus musculus, CellMarker 2.0

Papers: Troy/Tnfrsf19 marks epidermal cells that govern interfollicular epidermal renewal and cornification. Stem cell reports 2021 (PMID 34358453)
Tissue: Skin
Condition: normal

Marker genes (1):
- Itga6 (integrin alpha 6): experiment (PMID 34358453)
